Bacillus phage BPS13: curated Gene Ontology annotations
Source: UniProt-GOA
Evidence codes: IDA direct assay

N-acetylmuramoyl-L-alanine amidase activity (molecular function, GO:0008745)
- BPS13_0008 (N-acetylmuramoyl-L-alanine amidase): enables, IDA PMID:22524239
